Organism: Drosophila melanogaster
Source: Alliance of Genome Resources curated wild-type expression

Genes expressed here (1):
- drl (derailed): (adult stage, in situ reporter) PMID:25099352; (adult stage, in situ reporter) PMID:31286069

Further genes annotated to more specific terms (113):
CG5149, Hsp27, dimm, HGTX, CG11426, AhcyL1, nebu, Rab39, CG13248, DIP-alpha, Rab6, TP53INP, Rab9, Rab4, wry, dbo, vir-1, ITP, Rab1, Jhbp1, hoe1, SPARC, Rab30, drpr, CG30116,
CG45075, CG15117, CG6225, nvy, D, CenB1A, htl, Rab5, shep, NimC4, Rab18, CG4829, jus, CG31145, aos, Ntan1, hid, Mmp1, shop, knrl, Rab11, mab-21, DIP-gamma, ringer, alrm,
Lpin, Rab10, not, Cad74A, CG6044, Rab19, Eaat1, Rab14, vkg, CASK, l(1)sc, GlcAT-P, Octbeta1R, RabX6, Rab3, slp2, zfh1, Rab23, lama, CG10359, CG6126, CG11902, RabX1, sim, Ptp4E,
pod1, slim, CG18417, Rab2, gcm, sotv, Dmtn, MFS3, nrv2, Gdi, Stam, Mnt, Pvf3, rau, Mes2, nerfin-1, hebe, Sulf1, mfas, Ect3, Rab21, Tsp2A, Tsp42Ee, fkh, wrapper,
Rab8, Rab35, Kr-h1, Gabat, sog, CG32354, Rab7, Got1, Vdup1, NetA, gb, nemy, rumpel

Structure: ensheathing glial cell
Polarized glial cell with a flattened cell body that forms a sheath around the synaptic and tract neuropil regions (Hartenstein, 2011; Pogodalla et al., 2021). They may serve a homologous function to the wrapping glia, which ensheath the peripheral nerves (Kremer et al., 2017).
Identifier: FBbt:00047836
Synonyms: EG; ensheathing neuropil associated glial cell
Parent terms: is a neuropil glial cell
Child terms with annotated genes: embryonic/larval ensheathing glial cell (78); adult ensheathing glial cell (39)
